PRR27 (Homo sapiens): relations recorded in curated interaction databases

PRR27 interacts with ANKRD40 (BioGRID) [PMID 33961781]; CACNG6 (BioGRID) [PMID 33961781]; GNPTAB (BioGRID) [PMID 33961781]; HECTD3 (BioGRID) [PMID 33961781]; IDE (BioGRID) [PMID 33961781]; LONP1 (BioGRID) [PMID 33961781]; NUDT12 (BioGRID) [PMID 33961781]; PITRM1 (BioGRID) [PMID 33961781]; PSMG2 (BioGRID) [PMID 33961781]; PSMG3 (BioGRID) [PMID 33961781]; PSMG4 (BioGRID) [PMID 33961781]; SQSTM1 (BioGRID) [PMID 33961781]; TCAF2 (BioGRID) [PMID 33961781]; TIMM10 (BioGRID) [PMID 33961781]; UBASH3B (BioGRID) [PMID 33961781]; VWA8 (BioGRID) [PMID 33961781]; ZZEF1 (BioGRID) [PMID 33961781].